Gene list: HP_HEAT_INTOLERANCE
Species: Homo sapiens
Database: MSigDB 2026.2.Hs, Human Phenotype Ontology
Description: Heat intolerance. The inability to maintain a comfortable body temperature in warm or hot weather. [https://orcid.org/0000-0002-0736-9199]
Exact source: HP:0002046

Members (36):
POFUT1, CYP4F22, NIPAL4, ALOX12B, MBTPS2, ITPR2, SULT2B1, KRT14, SDR9C7, MAP2K2, ORAI1, TGM1, KRT5, EDA, GLA, EDAR, PSENEN, NFKBIA, CLDN10, EDARADD, MAP2K1, SHANK3, HNRNPK, ASPRV1, OCA2,
NECTIN4, ALOXE3, UBE3A, LDHA, ZMYM3, ABCA12, POGLUT1, LIPN, PI4K2A, LBX1, RNU2-2
